Organism: Homo sapiens
Source: ChEA3 tissue library, upper GI
Content: genes co-expressed with the factor in samples of this tissue

Co-expressed genes (300):
CD44, NSUN2, TAF4, EIF3B, RPL5P29, HERC5, RANGAP1, CTB-60B18.23, GARS1, ATXN2L, RAPGEF1, POM121, IARS2, AGPAT2, DAMA-236L13.20, ZNF768, CNOT1, TNK1, UBQLN1, RP11-603B24.2, XPOT, WNT7B, AC068657.2, SAPCD2, IRAK1,
PFKFB3, IARS1, LGALS3BP, ISG20L2, USP32P3, TRAF3, PKDREJ, MYBBP1A, ARF3, KRT8P3, COL17A1, AADACL3, ANGEL1, BAZ2A, TSSK6, AGRN, CAPRIN1, RP13-39P12.2, LSM14B, SRMS, VAX2, TVP23C-CDRT4, HSPE1-MOB4, NUP210, BST2,
EIF3FP3, MYOF, SUN1, EIF3A, ITGB4, EIF4G1, SCD, NDOR1, MTSS2, EGFR, RPS2P5, ATP2A2, KDM2A, RP11-24H1.1, SENP3-EIF4A1, LAMA5, MCM4, TPD52L2, ITGA6, RP11-989E6.13, VAV2, RAVER1, PAX7, SSTR5, HOXD11,
XPO6, IL3RA, VOPP1, RP11-262H14.5, GJA3, PLEC, GAPDHP40, ATP1A1, TEX19, TPT1P10, PCNPP1, ANXA2P1, ULBP3, ORC1, TCP1P1, NUP188, ADRA1B, PABPC1, CITED4, RP11-146E13.5, CYP26C1, RAI1, NONO, CTD-2033A16.2, CS,
CCDC187, HMX1, CCDC71, RP11-73M18.2, TLX1, ADRM1, SLC12A7, SUMF2, EEF1A1P16, NEK2P4, WBP1L, SRP9P1, PIGO, FAM53A, TSSK5P, AL021546.6, GTF2IP4, OAS3, PADI3, UBQLN4P1, YWHAZP2, SLC9A3P2, RPL12P41, BNC1, HOXD10,
PRPS1P2, SHMT2, SOX5P1, ENTR1, ALX4, EFNA2, FIBCD1, PTBP1, MYO1E, UNC13D, TOR4A, KCNJ5-AS1, POTEF, FASN, ACTG1P20, UGT1A3, IQCJ-SCHIP1, NUTM1, XRCC6P2, YWHAZP4, SRC, CDC25B, RP11-343C2.11, CAPZA1, EMX1,
SLC2A4RG, STAT1, RP11-500M8.7, IQGAP1, KRT9, SLC7A5, EBI3, MFN2, AEN, EFHD2, ALG1L6P, HOXC13, RPS12P23, YWHAEP5, SLC7A8, SLC25A5P5, SCARB1, DARS2, TM9SF4, RP5-961K14.1, AFAP1L2, RABL6, AL109923.1, RP11-486B10.4, RALY,
CDH3, HCG4, AL034550.1, HOXD13, C1QL4, RP11-61N20.3, TBL1Y, PKM, SSU72L5, RPL23P10, YBX1P2, PDIA3, GEMIN8P4, PRB3, RP3-341D10.1, NUTM2G, KCNN4, MS4A6E, TET3, KCNK13, HOXC9, LHX3, CCT6A, DUSP5P1, MTCO1P28,
ITPRID2, GCN1, LMNB1, RPL30P7, LPCAT1, TRRAP, ZNF572, SPR, CEP170B, SSU72L2, PES1, RP11-147K6.1, RP11-274B21.4, TEKTIP1, FSCN1P1, MMP14, CSE1L, CAPN1, ATP5MF-PTCD1, ARTN, MYH9, HOXD12, KRT8P48, KRT74, LLGL1,
SNRPFP1, RPL12P31, CCAR2, ANXA8, CTB-52I2.4, WNT10A, TNIP2, PLK1, FGFBP1, TIGD3, TAF6, CENPB, EIF5A, HNRNPA3P12, RP11-5P18.10, KRT8P14, KLK4, CLSTN1, MADCAM1, HSPA9, NUDT4B, NUDT4P2, LIMK2, ATN1, PPP1R26,
KRT8P13, ADGRG1, AHCY, TPI1P2, PSPHP1, CAND1, RP11-577H5.5, LACC1, DOK7, EIF4G2, U2AF2, NUP205, ASS1P12, MYBL2, AHSA1, SENP3, RP11-598P20.3, FERMT1, EIF4A1P10, MTX1LP, RP11-835E18.4, FOXM1, WASHC5, RP11-244F12.1, SLC39A14,
DCANP1, RP11-80H5.5, AC002985.3, RP11-651P23.4, TRPC5, PRKDC, KIFC1, RFWD3, SRCAP, ANKRD52, RNF4, RP11-630I5.1, CORO1C, ABHD17AP4, ADAR, TP53TG5, YWHAG, ELF4, SLC3A2, HNRNPA3P10, AF228730.13, ASNS, NECAB2, B4GALT5, CANX

Transcription factor: ZSCAN29 (zinc finger and SCAN domain containing 29)
